Organism: Mus musculus
Source: Gene Ontology annotations
Aspect: biological process
Evidence codes: IDA direct assay; IEA electronic annotation; IMP mutant phenotype; ISO sequence orthology; ISS sequence or structural similarity

Genes annotated directly (12):
- Kdr (kinase insert domain protein receptor): involved in, IMP PMID:19635461
- Ramp2 (receptor (calcitonin) activity modifying protein 2): involved in, IMP PMID:18097473
- Rras (RAS oncogene related): involved in, IEA; ISO
- Ceacam1 (CEA cell adhesion molecule 1): involved in, IMP PMID:22962327
- Rin2 (Ras and Rab interactor 2): involved in, ISO
- Rap1a (Rap1a member of RAS oncogene family): involved in, IMP PMID:19635461
- Rapgef2 (Rap guanine nucleotide exchange factor (GEF) 2): involved in, IMP PMID:19635461
- Tmem100 (transmembrane protein 100): involved in, IMP PMID:22783020
- Adm (adrenomedullin): involved in, IMP PMID:18097473
- Asb4 (ankyrin repeat and SOCS box-containing 4): involved in, IDA PMID:17636018
- Dsp (desmoplakin): involved in, IMP PMID:11222147
- Cd34 (CD34 antigen): involved in, ISS; IEA; ISO

GO term: positive regulation of vasculogenesis
Any process that activates or increases the frequency, rate or extent of vasculogenesis.
Identifier: GO:2001214
Synonyms: positive regulation of vascular morphogenesis
Parent terms: is a positive regulation of cell differentiation; is a regulation of vasculogenesis
Regulates: positively regulates vasculogenesis
